# GAGCACC

Organism: Mus musculus
Source: miEAA, miRBase Seed family mature

microRNAs (1):
- mmu-miR-3547-3p
